# TAF11

Organism: Homo sapiens
Source: miEAA, miRTarBase mature

microRNAs (13):
hsa-miR-205-5p hsa-miR-3135a hsa-miR-455-3p hsa-miR-4793-3p hsa-miR-508-5p hsa-miR-6512-3p hsa-miR-6720-5p hsa-miR-6743-3p hsa-miR-6800-5p hsa-miR-6849-3p hsa-miR-766-3p hsa-miR-7703 hsa-miR-877-5p
